# GO0009798 axis specification

Organism: Mus musculus
Source: miEAA, miRWalk GO mature

microRNAs (7):
- mmu-miR-15a-5p
- mmu-miR-16-5p
- mmu-miR-26a-5p
- mmu-miR-30e-5p
- mmu-miR-425-5p
- mmu-miR-758-3p
- mmu-miR-7b-5p
